iModulon: component 4 iModulon
Species: Staphylococcus aureus USA300
Database: iModulonDB, dataset staph_precise
Function: Stress Response
Category: Stress Response
Overlap with the known regulon: precision 35%, recall 19%
Method: independent component analysis of an RNA expression compendium

Member genes:
- USA300HOU_RS00335: universal stress protein [Signal transduction mechanisms]
- ytpA (USA300HOU_RS00350): lysophospholipase [Lipid transport and metabolism]
- USA300HOU_RS01280: PTS galactitol transporter subunit IIB [Carbohydrate transport and metabolism]
- USA300HOU_RS01640: peptide ABC transporter permease [Defense mechanisms]
- USA300HOU_RS01745: aldehyde reductase
- USA300HOU_RS01975: peptidase [Function unknown]
- USA300HOU_RS01985: membrane protein [Function unknown]
- USA300HOU_RS02310: sodium-dependent transporter [Inorganic ion transport and metabolism]
- yjgF (USA300HOU_RS02540): RidA family protein [Translation, ribosomal structure and biogenesis]
- spovG (USA300HOU_RS02545): stage V sporulation protein G [Cell wall/membrane/envelope biogenesis]
- USA300HOU_RS03055: amino acid permease [Amino acid transport and metabolism]
- USA300HOU_RS03270: lysophospholipase [Function unknown]
- USA300HOU_RS03670: hypothetical protein
- USA300HOU_RS03690: hypothetical protein
- USA300HOU_RS03920: lipid kinase [Signal transduction mechanisms]
- yfhF (USA300HOU_RS04170): epimerase [Function unknown]
- USA300HOU_RS04260: hypothetical protein
- clfA (USA300HOU_RS04270): clumping factor A [Cell cycle control, cell division, chromosome partitioning]
- USA300HOU_RS04325: hypothetical protein
- USA300HOU_RS04330: hypothetical protein
- ohR (USA300HOU_RS04350): organic hydroperoxide reductase OsmC/OhrA [Post-translational modification, protein turnover, and chaperones]
- USA300HOU_RS04505: CsbD family protein [Function unknown]
- USA300HOU_RS05375: hypothetical protein
- USA300HOU_RS05390: hypothetical protein
- wecD (USA300HOU_RS07250): N-acetyltransferase [Function unknown]
- USA300HOU_RS08645: hypothetical protein
- USA300HOU_RS08650: CsbD family protein [Function unknown]
- USA300HOU_RS09305: hypothetical protein
- spaE (USA300HOU_RS09675): hypothetical protein [Inorganic ion transport and metabolism]
- mutF (USA300HOU_RS09680): bacitracin ABC transporter ATP-binding protein [Defense mechanisms]
- yhbO (USA300HOU_RS10175): glutamine amidotransferase [Function unknown]
- rbN (USA300HOU_RS10215): hypothetical protein [Function unknown]
- dapE (USA300HOU_RS10880): succinyl-diaminopimelate desuccinylase [Amino acid transport and metabolism]
- sigB (USA300HOU_RS11145): RNA polymerase sigma factor SigB [Transcription]
- rsbW (USA300HOU_RS11150): anti-sigma B factor RsbW [Signal transduction mechanisms]
- rsbV (USA300HOU_RS11155): anti-sigma B factor antagonist [Signal transduction mechanisms]
- sceD (USA300HOU_RS11320): transglycosylase SceD [Cell wall/membrane/envelope biogenesis]
- USA300HOU_RS11575: oxidoreductase
- mtlA (USA300HOU_RS11630): PTS mannitol transporter subunit IICB [Carbohydrate transport and metabolism]
- mtlR (USA300HOU_RS11635): PTS lactose transporter subunit IIB [Transcription]
- mtlF (USA300HOU_RS11640): mannitol-specific phosphotransferase enzyme IIA component [Carbohydrate transport and metabolism]
- mtlD (USA300HOU_RS11645): mannitol-1-phosphate 5-dehydrogenase [Carbohydrate transport and metabolism]
- asp23 (USA300HOU_RS11830): alkaline shock protein 23 [Function unknown]
- USA300HOU_RS11835: hypothetical protein [Function unknown]
- USA300HOU_RS11840: hypothetical protein
- opud2 (USA300HOU_RS11845): glycine/betaine ABC transporter permease [Inorganic ion transport and metabolism]
- USA300HOU_RS11955: toxin
- USA300HOU_RS12445: hypothetical protein
- yghA (USA300HOU_RS12600): oxidoreductase [Function unknown]
- hutG (USA300HOU_RS12630): formimidoylglutamase [Amino acid transport and metabolism]
- ydaG (USA300HOU_RS12885): general stress protein [Function unknown]
- USA300HOU_RS13190: AraC family transcriptional regulator [Transcription]
- ybbM (USA300HOU_RS13305): iron export ABC transporter permease subunit FetB [Function unknown]
- ybbL (USA300HOU_RS13310): ABC transporter ATP-binding protein [Function unknown]
- USA300HOU_RS13395: hypothetical protein
- gdH (USA300HOU_RS13400): short-chain dehydrogenase [Function unknown]
- USA300HOU_RS13410: carboxymuconolactone decarboxylase family protein [Function unknown]
- gntR (USA300HOU_RS13580): GntR family transcriptional regulator [Transcription]
- ydaT (USA300HOU_RS13595): hypothetical protein [Function unknown]
- poxB (USA300HOU_RS13770): pyruvate oxidase [Amino acid transport and metabolism]
- cidB (USA300HOU_RS13775): holin-like protein CidB [Cell wall/membrane/envelope biogenesis]
- clpL (USA300HOU_RS13830): ATP-dependent Clp protease ATP-binding subunit [Post-translational modification, protein turnover, and chaperones]
- crtN (USA300HOU_RS13900): dehydrosqualene desaturase [Secondary metabolites biosynthesis, transport, and catabolism]
- crtB (USA300HOU_RS13905): dehydrosqualene synthase [Lipid transport and metabolism]
- crtQ (USA300HOU_RS13910): 4,4'-diaponeurosporenoate glycosyltransferase [Cell wall/membrane/envelope biogenesis]
- crtP (USA300HOU_RS13915): diapolycopene oxygenase [Energy production and conversion]
- crtO (USA300HOU_RS13920): hypothetical protein [Function unknown]
- USA300HOU_RS13995: amidohydrolase [Function unknown]
- USA300HOU_RS14000: alpha/beta hydrolase [Function unknown]
- yniA (USA300HOU_RS14035): fructosamine-3-kinase [Carbohydrate transport and metabolism]
- USA300HOU_RS14120: hypothetical protein
- USA300HOU_RS14145: antibiotic biosynthesis monooxygenase [Function unknown]
- USA300HOU_RS14440: hypothetical protein
- padR (USA300HOU_RS14610): PadR family transcriptional regulator [Transcription]
- USA300HOU_RS14615: DNA damage-inducible protein DinB
- USA300HOU_RS14630: DNA-binding protein
- hoxN (USA300HOU_RS14635): nickel transporter NixA [Inorganic ion transport and metabolism]
- USA300HOU_RS14645: membrane protein [Function unknown]
- sqrdL (USA300HOU_RS14950): oxidoreductase [Function unknown]
- sqrdL (USA300HOU_RS14955): FAD-dependent pyridine nucleotide-disulfide oxidoreductase [Function unknown]
- USA300HOU_RS15095: hypothetical protein
